Organism: Homo sapiens
Source: ChEA3 tissue library, cervix
Content: genes co-expressed with the factor in samples of this tissue

Co-expressed genes (300):
RP11-713C19.1 CABLES2 PROZ FOXL1 SPATA32 DUSP4 FOXC2 KRABD2 RPL7P35 RP11-849F2.7 NUAK2 RP11-434I12.5 MAP2K3 TTC21A CELA2A MCCD1 AKR1B1P6 PRR13P4 CFAP141 TEX101 HMGB3P5 RP11-739N20.3 FABP2 TPRKBP1 CAND2
SNAPC5 SLC25A2 GNAT1 GSTO2 RP13-672B3.5 OPALIN RP11-534P19.1 KLF3P2 DIPK1A TMBIM7P TP53TG5 CMIP RP5-930J4.5 CELA2B RP11-681L4.2 KRT8P29 MAMSTR KIF17 PRKCE B3GAT3P1 RPSAP71 ADAMTSL4 CFAP74 RP11-255B23.1 RP11-294J22.5
RP11-681L4.1 AC073072.6 RBPJL PI4K2A MED28P1 RP11-472E5.3 BNIPL RP4-597N16.1 COL23A1 PGBD5 RP11-294L11.1 IFNA7 MGAT4C MRPL32P1 RP11-184C23.4 CMKLR2 RP11-313H3.1 RP11-618M23.1 FCF1P6 TMEM190 COLEC11 AC064836.3 MATN4 VHLL RP11-559N14.6
PHOX2B DRC9 ODF4 BICD1P1 ITPRIP AK3P5 PKLR METTL25B SOWAHD RPS23P5 THRAP3P1 TBXT ITIH1 KLB SLC23A1 ABCG8 THEMIS3P TTLL9 FNDC7 RAD23BP2 CRB2 RP11-59D5__B.3 RP11-546B8.1 SLC6A13 CACNG5
METRNL RP11-134G8.2 MCF2L DENND2B AC005477.1 SCN3B GNAI2P2 AMPD1 FAM181B TUBD1 RP1-182O16.2 GHSR AP000648.6 OR10B1P WDR95P TRPS1 CTB-10G5.1 MROH2A COX6CP11 SLC26A5 RP11-59H1.1 AC020550.7 CTC-311G1.1 ITGB1BP2 TMPRSS7
NPM1P46 SSX7 ADAM5 MPL FHL2 CH507-254M2.4 DBX1 OLFM1 SLC25A39P2 ACTBP14 CSNK1E RP11-270F18.2 RAPSN RP11-179H18.8 TKTL2 BEST4 SFTPA1 RP11-712L6.8 QRFP FCAMR KRT18P35 AC019206.1 RP5-1099C19.2 HLA-V CTD-2233C11.3
RP11-158M2.6 COX4I1P1 RP11-1167A19.6 CHMP1B MARK2P12 NATP AC133644.3 MKI67P1 RP11-1084J3.1 GS1-124K5.9 CAPN12 AC008759.1 RP11-407N17.2 VWA3A SCGN CTB-49A3.1 LDLRAD4 ITIH2 ACE3P RP11-486O13.5 SYS1 OR6X1 ATP2B2 CTC-571O20.1 RP11-391L3.5
OTP RCC2P8 PCID2 AC073551.1 RP11-553L6.3 COP1P1 RPL39P5 MTRNR2L11 RP11-639E23.1 IFNWP15 DRD3 INF2 SLC8A3 CA14 ISG20L2 SMNDC1 AL590762.6 RPL15P4 OR11M1P RP11-548K12.1 RP11-203I16.7 RP11-339F13.2 PPIAP25 RP11-744K17.8 HNRNPA3P9
ZC2HC1B TEX13C EFCAB8 OR11H4 MSH4 CTC-311G1.2 RP11-756P10.7 CTD-2552B11.3 RFKP2 ONECUT1 TNP2 C1orf56 RP11-75N20.2 RAB3C AC064853.3 ERVW-2 DUSP5 RPL29P14 AP001425.14 KARS1P2 PIGCP2 RP11-215P8.1 MLNR RP11-113D19.9 CCR12P
CH17-124M20.1 RP11-63P12.2 RP11-274J15.2 RP11-409C19.2 LIF RP11-201O14.2 SPDYE2B CNTN2 RPS15AP7 NDUFB10P1 SLC6A3 RP11-79P5.10 EFL1P2 SNRPGP8 IFNA6 OR7E23P RP11-40B20.1 SLC9A3P3 XXBAC-BPG16N22.5 RP11-384A12.1 DLEC1P1 MOCS3 LHFPL4 ENTR1P2 AP000654.5
TNN TSLIG2 CTC-308K20.3 MORN4 F9 BCAR3 IFNA10 GNG7 RP4-713B5.2 RIIAD1 COX6B2 RP11-779O18.2 TUBB1 CSRNP1 RP11-745A24.1 FSHR ESRRG TGM6 CH507-145C22.2 IFNWP9 SMARCE1P3 LAGE3P1 RP11-6F2.3 CDC42EP2 DUXAP6
NDUFB8P2 IFNWP18 CTD-2515H24.1 F13B ASB11 OR5AU1 EGR1 NR5A1 OR7E41P LCT GLDCP1 AMOTL2 DNM1P38 MTIF2 TTC24 AC079305.5 PATL2 KRT8P28 AC002056.3 TMEM247 RP11-49I11.2 EPGN RP11-769N21.2 MTCO2P5 RBM47

Transcription factor: KLF10 (KLF transcription factor 10)
